Organism: Homo sapiens
Source: Human Phenotype Ontology gene annotations

Genes with this phenotype in their diseases (5):
- FXN (frataxin): Friedreich ataxia (ORPHA:95, frequent)
- GFAP (glial fibrillary acidic protein): Alexander disease type II (ORPHA:363722, very frequent)
- NEFL (neurofilament light chain): Charcot-Marie-Tooth disease type 1F (ORPHA:101085, frequent)
- PI4KA (phosphatidylinositol 4-kinase alpha): hereditary spastic paraplegia 84 (OMIM:619621, 2/2)
- SPG7 (SPG7 matrix AAA peptidase subunit, paraplegin): Primary lateral sclerosis (ORPHA:35689, occasional)

Phenotype: Cervical spinal cord atrophy
Atrophy of the cervical segment of the spinal cord.
Identifier: HP:0010873
Parent terms: is a Atrophy of the spinal cord
